# MAP3K14 (mitogen-activated protein kinase kinase kinase 14)

Organism: Homo sapiens
Source: KEA3, STRING.bind library
Content: physical partners from STRING

Interacting proteins (65):
- A1BG-AS1 (A1BG antisense RNA 1)
- BIRC2 (baculoviral IAP repeat containing 2)
- BIRC3 (baculoviral IAP repeat containing 3)
- BIRC7 (baculoviral IAP repeat containing 7)
- BTRC (beta-transducin repeat containing E3 ubiquitin protein ligase)
- CD40 (CD40 molecule)
- CD40LG (CD40 ligand)
- CEP97 (centrosomal protein 97)
- CHUK (component of inhibitor of nuclear factor kappa B kinase complex)
- CNTRL (centriolin)
- CUL1 (cullin 1)
- DNAAF1 (dynein axonemal assembly factor 1)
- DNAAF11 (dynein axonemal assembly factor 11)
- DNAJA1 (DnaJ heat shock protein family (Hsp40) member A1)
- DNAL1 (dynein axonemal light chain 1)
- DRC3 (dynein regulatory complex subunit 3)
- FBXW11 (F-box and WD repeat domain containing 11)
- HSP90AA1 (heat shock protein 90 alpha family class A member 1)
- HSP90AB1 (heat shock protein 90 alpha family class B member 1)
- IKBKB (inhibitor of nuclear factor kappa B kinase subunit beta)
- IKBKE (inhibitor of nuclear factor kappa B kinase subunit epsilon)
- IKBKG (inhibitor of nuclear factor kappa B kinase regulatory subunit gamma)
- IRAK3 (interleukin 1 receptor associated kinase 3)
- LRGUK (leucine rich repeats and guanylate kinase domain containing)
- LRRC23 (leucine rich repeat containing 23)
- LRRC43 (leucine rich repeat containing 43)
- LRRC46 (leucine rich repeat containing 46)
- LRRC49 (leucine rich repeat containing 49)
- LRRC56 (leucine rich repeat containing 56)
- LRRC61 (leucine rich repeat containing 61)
- LRRC9 (leucine rich repeat containing 9)
- LRRCC1 (leucine rich repeat and coiled-coil centrosomal protein 1)
- LRRIQ1 (leucine rich repeats and IQ motif containing 1)
- LRRIQ3 (leucine rich repeats and IQ motif containing 3)
- LRRK1 (leucine rich repeat kinase 1)
- LRRK2 (leucine rich repeat kinase 2)
- LTA (lymphotoxin alpha)
- LTB (lymphotoxin beta)
- LTBR (lymphotoxin beta receptor)
- MAP3K4 (mitogen-activated protein kinase kinase kinase 4)
- NFKB2 (nuclear factor kappa B subunit 2)
- PIDD1 (p53-induced death domain protein 1)
- PPP1R7 (protein phosphatase 1 regulatory subunit 7)
- RAP1B (RAP1B, member of RAS oncogene family)
- RELB (RELB proto-oncogene, NF-kB subunit)
- RNASEL (ribonuclease L)
- RPL5 (ribosomal protein L5)
- RPS15A (ribosomal protein S15a)
- RPS3A (ribosomal protein S3A)
- SHANK1 (SH3 and multiple ankyrin repeat domains 1)
- SHANK2 (SH3 and multiple ankyrin repeat domains 2)
- SKP1 (S-phase kinase associated protein 1)
- TBK1 (TANK binding kinase 1)
- TNF (tumor necrosis factor)
- TNFRSF11A (TNF receptor superfamily member 11a)
- TNFRSF12A (TNF receptor superfamily member 12A)
- TNFRSF13C (TNF receptor superfamily member 13C)
- TNFRSF1B (TNF receptor superfamily member 1B)
- TNFSF11 (TNF superfamily member 11)
- TNFSF12 (TNF superfamily member 12)
- TNFSF13B (TNF superfamily member 13b)
- TNFSF14 (TNF superfamily member 14)
- TRAF2 (TNF receptor associated factor 2)
- TRAF3 (TNF receptor associated factor 3)
- TRAPPC9 (trafficking protein particle complex subunit 9)
